Organism: Homo sapiens
Source: Enrichr library Rummagene transcription factors
Set type: gene sets mined from supplementary tables of open-access papers
Resource: https://rummagene.com/

Genes (258):
A2M, ABCB6, ACLY, ACP1, ACTA2, ACTB, ACTN1, ADD1, ADD2, ADSL, AGO2, AHCY, AHNAK, ALAD, ALB, ALDH16A1, ALDH1A1, ALDOA, ALDOC, AMPD3, ANK1, ANXA7, AP2A1, AP2B1, APEH,
ATIC, ATP2B4, BLVRA, BLVRB, BPGM, C3, CA1, CA2, CA3, CAND1, CAPN1, CARM1, CASP14, CAT, CCT2, CCT3, CCT4, CCT5, CCT6A, CCT7, CCT8, CDC42BPG, CKAP4, CLTC, COL27A1,
CORO7, CROCC, CTSG, CUL1, CUL3, DDB1, DDI2, DHX9, DIAPH1, DMTN, DNM2, DPP3, E4F1, EEF1A1, EEF1A1P5, EEF2, EHBP1L1, EIF2S3, EIF2S3B, EIF4A1, ENAM, ENDOD1, ENO1, EPB41, EPB41L1,
EPB42, EPX, ESD, FAH, FASN, FBXO7, FERMT3, FGB, FH, FLG2, FLNA, FLNB, FLOT1, FLOT2, FSCN1, G6PD, GAPDH, GAPVD1, GCLC, GCLM, GDI2, GFM1, GFUS, GMPR, GOT1,
GSR, GSTO1, GTPBP1, H2AZ1, H2BC13, HAGH, HBA1, HBA2, HBB, HBD, HBE1, HBG1, HBG2, HMBS, HPRT1, HPS1, HRNR, HSP90AA1, HSP90AA4P, HSP90AB1, HSP90AB3P, HSPA1A, HSPA4, HSPA8, HUWE1,
IPO5, IPO7, IPO9, IQSEC1, JUP, KPNB1, KRT1, KRT10, KRT14, KRT16, KRT17, KRT2, KRT5, KRT6A, KRT6B, KRT6C, KRT73, KRT77, KRT78, KRT8, KRT9, LDHA, LDHB, LTA4H, LTF,
LYN, MDH1, MPO, MPP1, MSN, MTHFD1, MYH10, MYH14, MYH9, MYO7B, NAPRT, NME1, NPEPPS, NRROS, NUP205, OLA1, OXSR1, PA2G4, PAFAH1B1, PAFAH1B3, PAICS, PARK7, PDCD6IP, PEPD, PFAS,
PFKL, PGD, PGK1, PGM2, PGM2L1, PKLR, PKP1, PNP, PPFIBP2, PPP2R1A, PRDX1, PRDX2, PRDX6, PRKD3, PRPS2, PRR36, PRSS1, PRSS2, PRSS3, PRSS3P2, PSMA1, PSMA6, PSMA7, PSMB5, PSMC1,
PSMC5, PSMD1, PSMD2, PSMD3, PTBP3, PTPA, RAN, RANGAP1, RDX, RHAG, RHCE, RHD, RIMS2, RNF123, RNH1, RRM1, SELENBP1, SHROOM3, SLC2A1, SLC4A1, SNPH, SPTA1, SPTAN1, SPTB, SPTBN4,
STOM, STRN4, TARS1, TCP1, TF, TGM2, TGM3, TKT, TLN1, TNPO3, TNRC6A, TPI1, TPP2, TRIM58, TTLL12, TTN, TUBA1C, TUBB4B, UBA1, UBA52, UBE2O, UBR4, UROD, USP15, USP5,
USP7, USP9X, VCP, WDR1, WDR81, WNK1, XPO1, XPO7

Gene set: PMC7450072-41598 2020 71096 MOESM1 ESM.xlsx-Table1 SS Vs AA RBC lys-Gene TEAD1
Study: PMC7450072
